Triglycerides Measurement
Homo sapiens, Harmonizome dataset DisGeNET Gene-Phenotype Associations

Link: https://www.disgenet.org/browser/0/1/0/C0202236
Set type: phenotype
Association: gene-phenotype associations curated from genetic association studies
Measurement: genetic association by data aggregation from genome-wide association and other genetic association studies

Genes (519):
ITGB3, TNFAIP8, IL1RAPL1, OR5V1, ABCC3, SLC4A1, WWP2, SCARB1, ICAM1, MACO1, ATP2B1, NCOA1, TMIGD3, KAT5, SRP68, UGT1A1, ADPRM, MTARC1, VCAM1, APOB, JMJD7, IFNAR1, PLA2G5, MYBPC3, DGCR8,
NPAS2, SLC2A2, TNFRSF9, WHR1, BCL2, RBKS, FGF21, SIDT2, PIEZO2, FADS1, NCAN, TYW1B, MEIS1, SLCO1B1, MAFF, IL18RAP, CDKN1A, CD4, HGFAC, ITGA2, TBC1D1, CTCFL, PDXDC1, TBL2, CCDC149,
GPAM, FTO, RPS6KA1, IL2RA, SLC30A8, BAZ1B, CCR6, HDAC5, CACNA1C, BANK1, SDK1, GALNTL6, DNAJC17, PIK3CA, TAGLN, GCKR, PINX1, ARL15, SYN2, SLC25A30, ADAR, XRCC1, HEMGN, VWF, TTBK2,
ANKDD1B, ZNF664, ATP2A2, PLCG1, HMGCR, UGT1A5, NOS1, ROPN1L, KCNQ1, SIPA1L1, AKR1C4, ESR1, PKP1, DSTYK, C3, PEMT, TCEA2, PLA2G12B, UBXN2B, C1orf167, CLOCK, LRFN2, NUMA1, KCNE1, DRD2,
BLOC1S3, ANGPTL8, APOC4, TFPI, CORIN, TIMD4, HPN, PSMD1, TIMP3, CYP2B6, CETP, UGT1A7, PLA2G6, KPNB1, ALDH1A2, SEMA5B, STAB1, NAT2, JMJD7-PLA2G4B, RYR2, CELSR2, LAD1, MLXIPL, ADAM17, CPA6,
NF1, HAVCR1, PRKDC, ABCG8, DHCR7, PRMT3, TM6SF2, COL11A1, BCAR1, BIK, CALCR, AOC1, NFIA, GCK, ARHGAP29, NR1H3, PDSS2, ANKRD31, ST6GALNAC5, INHBC, PGAP3, TET1, RRN3, TUBGCP4, TBC1D8,
BTN3A3, SH2D4A, ABLIM2, COL1A2, FMN2, DLEU7, CASP8, UBE3B, ZNF335, PKD2L1, PEPD, FRMD5, SYN3, ERCC2, CD300LG, TXNL4B, MACROD1, GRK3, ELN, IKBKB, UGT1A6, KAZN, CCDC93, MEF2A, IFT43,
FADS2, HECTD4, CPAMD8, RDX, MCU, B3GNT4, HLA-DQA1, FAS, ZC3H4, SORCS1, ACACB, LCAT, ZFHX3, FUT2, SLC9A1, INPP4B, FAF1, ZNF513, CD33, EDN3, ZNF507, FBXL8, CACNB2, VIL1, ZNF101,
SLC39A8, RP1L1, BUD13, DIP2B, NQO1, NPC1, TCEA3, SPRYD4, NUCKS1, ABCG1, SLC4A5, SUGCT, ABTB3, PLA2G15, FADS3, HTR2B, GSTO2, PON1, TRANK1, F2RL1, LRP8, UGT1A4, A1CF, MSRA, EDN2,
TGFBR1, TMEM117, DSCAML1, CADM1, ASAH2, BCL3, UGT1A8, APOE, IL18BP, APP, DUS1L, UGT1A10, GPN1, MAML3, SLC22A1, GPR85, NRN1L, AGBL1, DR1, MYO9A, PCIF1, KIF11, TLR10, ALMS1, RPAP1,
TRIB1, GATA4, GAS6, C2, FLRT1, TMEM106B, AGTR2, EHMT2, SYNE2, CABP1, SCN2B, PLTP, GAK, NFATC3, SLC33A1, SP4, FCGRT, THADA, MPV17, ZCCHC8, CEP68, NOTCH3, TCF7L2, C1orf141, TP53BP1,
PPARD, INSR, CERT1, COL18A1, PRSS3, IL2RB, LDLR, GATAD2A, EYA2, PNPLA3, RNF214, TRIM54, GNG2, FNIP1, PTPRN2, NTNG1, ADGRV1, ADIPOR2, TRAM2, MADD, SLC6A4, AGTR1, SUGP1, POLK, SLC44A4,
CPT1A, ZNF652, CTDSPL2, REN, DNM3, PDXP, PIGC, ESS2, TBXAS1, IQCB1, TGFBR2, MAU2, SNX17, C17orf58, DLGAP2, BAHD1, DOK7, IRF3, ADRA1B, NOX1, RFLNA, LPL, PCSK9, ITPK1, TBX5,
PLA2G12A, WNK1, HTR2A, HLA-B, GALNT2, JAK3, PRR5L, CD36, ECHS1, PBX3, LRP1, SLC35D4, PDE3A, GLB1, MAMSTR, BIN3, IGF1R, TRAF1, THRB, C1QC, COBLL1, FKBP6, DOCK7, SMOC1, IL23R,
R3HDM2, MARK4, ARID2, PGS1, PLCB2, ABCA1, NECTIN2, GTF3C2, PTGFR, HIF1A, ARRB1, NUP93, PLEK, KDF1, BBS4, MMP13, HERPUD1, NUP210L, SLC30A3, PCSK7, ZPR1, RPH3A, TYMS, XKR6, TTC24,
SMAD3, RILPL2, CMIP, UBR1, IGF1, GCNT4, ASAH2B, CYP4B1, C8orf58, ZNF512, SLC22A3, UGT1A3, RAP1A, JMJD1C, CAD, OR4X1, VPS13B, PIGU, MRPL33, SERPINE1, CTSB, CYP27A1, ANGPTL1, MYRF, TMEM258,
ANGPTL4, SEC13, TLR3, PROK2, HDHD5, GMIP, FAM13A, CYP1A1, NOS3, FN1, STARD13, CAPN3, CSRP3, ADCY5, GSTA2, CD40, APOA1, LPA, RPS6KB1, PPP1R13B, APOH, MEF2C, UGT1A9, RALGPS2, NOS1AP,
APOC1, PRMT7, BNC2, AFF1, TPTE2, NEIL2, APAF1, GAB2, PGR, PAFAH1B2, HPR, VCL, SPATA31H1, HSH2D, APOC3, ALOXE3, PLA2G4C, COL4A2, GSE1, BABAM2, PCK1, CD44, ARHGAP5, GPR180, CYP1A2,
IQCJ-SCHIP1, NRG3, CYP21A2, VEGFB, ARID1A, PPP2R3A, ZC3H12C, PDE3B, BMAL1, ACOT11, TMEM175, PTPRJ, RIC8B, CNR1, ACOXL, PPP1R1B, NID2, RMI1, TIRAP, FBRSL1, SPARC, TPM4, NPFF, NPY1R, LEPR,
NELL1, SAE1, F7, SIK3, VAV1, KCNE3, ESR2, REEP3, DNAH11, INPP5A, CASP3, ADRB3, HLA-DRA, PCSK6, WNT2B, SORL1, DOCK6, LIPC, HAPLN4, MED12L, GCHFR, EYA1, SKAP1, COL4A1, DMC1,
PBX4, CTCF, PROX1, DNAH17, TGFB3, KRIT1, RSPO3, APOA4, SETD1B, TOMM40, PDE4B, SLC1A7, RNASEH2C, MAP1A, APOA5, EDNRA, TNNT2, ENG, RXRA
